Gene list: neuron maturation (GO:0042551)
Species: Danio rerio
Database: FishEnrichr library GO Biological Process GeneRIF Predicted zscore
Set type: genes predicted for the term from their co-expression with genes already linked to it

Genes (72):
- abcc5 (ATP binding cassette subfamily C member 5)
- aicda (activation induced cytidine deaminase)
- apc (APC regulator of WNT signaling pathway)
- appa (amyloid beta precursor protein a)
- appb (amyloid beta precursor protein b)
- arnt2 (aryl hydrocarbon receptor nuclear translocator 2)
- asic1a (acid sensing ion channel subunit 1a)
- atp6v0cb (ATPase H+ transporting V0 subunit cb)
- atp6v1b2b (ATPase H+ transporting V1 subunit B2b)
- atp6v1h (ATPase H+ transporting V1 subunit H)
- avpr1ab (arginine vasopressin receptor 1Ab)
- c1qtnf4 (C1q and TNF related 4)
- cacna1ab (calcium voltage-gated channel subunit alpha1 Ab)
- cacng2a (calcium voltage-gated channel auxiliary subunit gamma 2a)
- ccdc136b (coiled-coil domain containing 136b)
- cdk5r1b (cyclin dependent kinase 5, regulatory subunit 1b (p35))
- cds2 (CDP-diacylglycerol synthase (phosphatidate cytidylyltransferase) 2)
- celf2 (cugbp, Elav-like family member 2)
- chrm2a (cholinergic receptor, muscarinic 2a)
- clstn1 (calsyntenin 1)
- cnr1 (cannabinoid receptor 1)
- cntn2 (contactin 2)
- cxcr2 (C-X-C motif chemokine receptor 2)
- cyp19a1a (cytochrome P450 family 19 subfamily A member 1a)
- diras1a (DIRAS family GTPase 1a)
- elavl4 (ELAV like RNA binding protein 4)
- fez1 (fasciculation and elongation protein zeta 1 (zygin I))
- fgf1a (fibroblast growth factor 1a)
- fgf23 (fibroblast growth factor 23)
- gabrb2a (gamma-aminobutyric acid type A receptor subunit beta2a)
- galr2b (galanin receptor 2b)
- gcgrb (glucagon receptor b)
- hsp70.3 (heat shock cognate 70-kd protein, tandem duplicate 3)
- hsp90aa1.2 (heat shock protein 90 alpha family class A member 1, tandem duplicate 2)
- ifng1r (interferon gamma related)
- isl1a (ISL LIM homeobox 1a)
- kif1b (kinesin family member 1B)
- kif5aa (kinesin family member 5A, a)
- kiss2 (kisspeptin 2)
- lmo4b (LIM domain only 4b)
- lnx2a (ligand of numb-protein X 2a)
- LOC100149700
- lurap1 (leucine rich adaptor protein 1)
- mapk8ip3 (mitogen-activated protein kinase 8 interacting protein 3)
- maptb (microtubule-associated protein tau b)
- msi2b (musashi RNA-binding protein 2b)
- nav3 (neuron navigator 3)
- ndrg4 (NDRG family member 4)
- npas4a (neuronal PAS domain protein 4a)
- npas4l (neuronal PAS domain protein 4 like)
- nr5a1a (nuclear receptor subfamily 5, group A, member 1a)
- nsfa (N-ethylmaleimide-sensitive factor a)
- ntrk3a (neurotrophic tyrosine kinase, receptor, type 3a)
- olfm1a (olfactomedin 1a)
- olfm1b (olfactomedin 1b)
- pak1 (p21 protein (Cdc42/Rac)-activated kinase 1)
- pcdh15a (protocadherin-related 15a)
- pou4f2 (POU class 4 homeobox 2)
- pth2 (parathyroid hormone 2)
- pth4 (parathyroid hormone 4)
- scube1 (signal peptide, CUB domain, EGF-like 1)
- septin6 (septin 6)
- sim1a (SIM bHLH transcription factor 1a)
- slc4a1b (solute carrier family 4 member 1b (Diego blood group))
- snap25a (synaptosome associated protein 25a)
- stmn4 (stathmin-like 4)
- tcf7l2 (transcription factor 7 like 2)
- tmem41b (transmembrane protein 41B)
- twsg1a (twisted gastrulation BMP signaling modulator 1a)
- zic1 (zic family member 1 (odd-paired homolog, Drosophila))
- zic2a (zic family member 2 (odd-paired homolog, Drosophila), a)
- zic3 (zic family member 3 heterotaxy 1 (odd-paired homolog, Drosophila))
